Cops5 (COP9 signalosome subunit 5)
Mus musculus, TFLink, small-scale evidence

Targets (1):
- Hand2 (heart and neural crest derivatives expressed 2): inferred by curator [TRRUST]; PMID 29087512, 15139020
